# MP_ABNORMAL_BLASTOCYST_HATCHING

Organism: Mus musculus
Source: MSigDB 2026.2.Mm, Mammalian Phenotype Ontology

any anomaly of the hatching of the cellular blastocyst from the zona pellucida, the thick solid transparent outer membrane that surrounds the developing ovum and embryo prior to implantation

Members (100):
Aatf Afg2b Alg14 Atp5f1d Aurka Banf1 Birc5 Brf1 Brk1 Cct7 Cct8 Cdc25a Cdc37 Cdca8 Cdh1 Cdk11b Cdx2 Chek1 Clptm1 Dctn6 Ddx10 Ddx18 Dhx15 Dhx37 Dpagt1
Ebna1bp2 Ect2 Eif2s1 Eif5b Exoc2 Exosc2 Gm20517 Gnl3 Gpn1 Gtpbp4 Hinfp Hspa5 Isy1 Kansl3 Kif11 Klf5 Ltv1 Mcl1 Mmachc Nars1 Ndc80 Nifk Nle1 Nsl1 Nup155
Nup205 Orc6 Parg Pdcd2 Pold2 Polr1d Polr2b Polr2j Pop5 Pprc1 Prpf4b Ranbp2 Rbbp4 Rbbp8 Rnpc3 Sall4 Sars1 Scfd1 Sec61g Smarcb1 Snapc2 Snrnp70 Sptb Srfbp1 Srrt
Syf2 Taf1a Taf1c Taf1d Tgs1 Thoc1 Ticrr Tmx2 Tomm20 Tsen54 Tshz2 Tubgcp4 Txn1 U2af2 Uba3 Usp17lc Utp4 Vav1 Vezt Ykt6 Zc3h4 Zfp407 Zfp622 Zfp830 Znhit2

Exact source: MP:0003693
